core promoter binding (GO:0001047)
Drosophila melanogaster, FlyEnrichr library GO Molecular Function 2018

Set type: genes annotated to a Gene Ontology molecular function

Genes (10):
- Brf (Brf RNA polymerase III subunit)
- CG1620 (uncharacterized protein)
- ewg (erect wing)
- MTA1-like (Metastasis associated 1-like)
- NC2alpha (Negative Cofactor 2alpha)
- NC2beta (Negative Cofactor 2beta)
- ova (ovaries absent)
- Tbp (TATA binding protein)
- Trf (TBP-related factor)
- Trf2 (TATA box binding protein-related factor 2)
